HUNK (hormonally up-regulated Neu-associated kinase)
Homo sapiens, KEA3, BioGRID 2021 library

Content: binding partners from BioGRID

Interacting proteins (4):
- GRB2 (growth factor receptor bound protein 2)
- H1-1 (H1.1 linker histone, cluster member)
- LNX1 (ligand of numb-protein X 1)
- RABEP1 (rabaptin, RAB GTPase binding effector protein 1)
